# intracellular amino acid homeostasis

Organism: Homo sapiens
Source: Gene Ontology annotations
Aspect: biological process
Evidence codes: IBA biological aspect of ancestor; IDA direct assay; IEA electronic annotation; IMP mutant phenotype; ISS sequence or structural similarity

A homeostatic process involved in the maintenance of a steady state level of amino acids within a cell.

Genes annotated directly (5):
- SLC38A3 (solute carrier family 38 member 3): involved in, ISS; IEA
- SLC66A1 (solute carrier family 66 member 1): involved in, IDA PMID:22822152; IBA; IEA
- SLC66A1LP (solute carrier family 66 member 1 like, pseudogene): involved in, IBA
- TMEM44 (transmembrane protein 44): involved in, IBA
- TPP2 (tripeptidyl peptidase 2): involved in, IMP PMID:25525876

Further genes annotated to more specific terms (8):
KCTD7, ACACB, NAGS, SLC1A5, SLC1A4, SLC1A2, NR1H4, GLS

Identifier: GO:0080144
Synonyms: cellular amino acid homeostasis
Parent terms: is a intracellular chemical homeostasis
Child terms with annotated genes: intracellular aspartate homeostasis (1); intracellular glutamate homeostasis (8)
